Organism: Bos taurus
Source: Gene Ontology annotations
Aspect: biological process
Evidence codes: IEA electronic annotation

Genes annotated directly (1):
- MFSD2A: involved in, IEA

GO term: lysophospholipid translocation
The movement of a lysophospholipid molecule from one leaflet of a membrane bilayer to the opposite leaflet.
Identifier: GO:0140329
Parent terms: is a phospholipid translocation; is a lysophospholipid transport
